Compound: GSM-1
Species: Homo sapiens
Database: Probes & Drugs

Targets (6):
- APH1B (aph-1B gamma-secretase subunit): cellular pActivity 6.92
- NCSTN (nicastrin): cellular pActivity 6.92
- PSEN2 (presenilin 2): cellular pActivity 6.92
- APH1A (aph-1A gamma-secretase subunit): cellular pActivity 6.92
- PSENEN (presenilin enhancer, gamma-secretase subunit): cellular pActivity 6.92
- PSEN1 (presenilin 1): cellular pActivity 6.92
